Organism: Drosophila melanogaster
Source: FlyEnrichr
Each entry lists genes predicted for the term from their co-expression with genes already linked to it.

adult sense organ: AGO1, ed, drl, noc, nmo, Sema1a, dlg1, ths
adult tracheal system: dally, fra, sd, kug, vn
blastoderm embryo: POSH, Marcal1, pav, mei-41, PolG1
circulatory system: ed, shg, Inx2, sdk, crb, ci, noc, fz
developing embryonic structure: Wnt5, Lam, Rok
embryo: Bre1, egg, pnut
female organism: Lam, Wnt5, gro
female reproductive system: Wnt5, Lam, gro
fertilized egg: Marcal1, polo, pav, PolG1, Hira, Cks30A, asf1, drosha
gastrula embryo: cnk, Lam, aop, Akap200, gro, Rok
germ layer: shg, N, Delta
germarium: Lam, gro, drosha
germline cyst: gro, Bre1, pnut, polo, drosha, egg, Su(var)3-3
imaginal tissue: shg, Inx2, ed, N, Wnt5, ci, Inx3
internal sense organ: scrib, Pkn, robo1, Med, Pph13, scaf, ninaE, par-1
lateral ectoderm: Wnt5, robo1, pod1, aop, Lam, Akap200
male organism: prg, l(2)gl, Arp2, spn-F, STUB1, IKKepsilon, Mad, Cdk1
male reproductive system: Marcal1, asf1, PolG1, prg, Arp2, Su(var)3-3, polo, Hira
mechanosensory sensory organ: shg, sdk, Bre1, N, ed, CycE, pod1
mitotic domain: Lam, mei-41, Acf, Marcal1, cnk
posterior ectoderm: Delta, shg, N, Inx3, Inx2, fz, ed, ci
primordium: shg, N
pupa: AGO1, Wnt5, EcR, emc, Set1
pupal integumentary system: Girdin, POSH, hop, chif
reproductive system: Wnt5, Lam, gro
somatic cell: Wnt5
somatic precursor cell: shg, wg, ed, Inx3, Inx2, sdk, N, egg
trunk ectoderm: shg, Delta, N
unfertilized egg: mei-41

Collection: Anatomy GeneRIF Predicted zscore
